EN2 (engrailed homeobox 2)
Homo sapiens, ChEA3 tissue library, lymphatic

Content: genes co-expressed with the factor in samples of this tissue

Co-expressed genes (300):
IFNE, TMEM158, CCN2, TRAM2, SERPINE1, POPDC3, IRX4, IFNWP19, MEIOB, UCHL1, SH2D5, QSOX1, RTN4, TAF7L, RP11-989E6.13, CTD-3162L10.5, TFPI2, MTND6P3, RP11-79P5.3, FKBP1A, ECE1, CD109, HELZ2, GBX2, KISS1,
AC234582.2, RP11-270L13.1, NES, MARCHF4, KRT8P49, DLL3, DUSP5P1, XXBAC-BPG32J3.22, NIBAN2, APLN, MATN3, NQO1, NT5E, C19orf81, GAL, SPOCD1, VIM, POPDC1, NEFH, CYP4F60P, ENG, NKAPL, RP11-443P15.2, RAB3B, LRRC38,
RAD21L1, CAPN2, CLIC4, ANKRD63, NHLRC1, MESP2, ISG15, AC009299.5, A3GALT2, SLC7A11, RP11-1085N6.1, PGF, FGF5, PVR, FNDC10, AGRN, PLCB3, TNFSF18, GPX8, MMP1, COL13A1, RP5-1121H13.1, CCBE1, EVC, RIN1,
ANKRD13B, RP11-578F21.10, TRIB3, SRXN1, RP11-80H5.5, RP11-564P9.1, IFIT3, RGMB, NAV2, PLAT, TXNRD1, PPP1R14B, SLC6A15, RCN3, ZFR2, GPR150, C14orf39, GPC1, MCAM, ESM1, ZNF560, STC2, HMGA2, RP1-290F12.3, MYEOV,
GSTT2B, GCK, DKK1, HMGA1, RP11-708H21.1, PLXNA2, ANO4, BNC1, PHLDA2, PNMA2, PSMD4P1, UBTD1, GPR156, RP11-478C6.5, ALX1, WLS, DIRAS3, RGS20, GNA11, SNPH, PEAR1, RHBDF1, KIAA1549L, PODXL2, KRT8P18,
ATAD3A, SQSTM1, HS3ST5, ADAMTS7, FTLP1, IRX5, PAK4, GCLM, FTH1P23, MRGPRX3, GPRIN1, GIPC1, IFIT1, ADAM15, ANKRD33, EHD4, LRFN4, FADS1, NACC1, ITGB5, RPS20P24, CST2, ESAM, EPHB2, PFN3,
RP11-359E7.3, MYOF, RGS4, C11orf91, RIGI, ESX1, ANXA2P1, LRRC8A, PDPN, MARVELD1, CTC-550B14.1, HOXA11, DAP, SHC1, ZNRF2P1, LRRIQ1, ACOT7, SNX18P5, CCDC9B, TMEM59L, AC002310.11, DKK3, NR2F6, TPD52L2, LMNA,
AJUBA, CBARP, HTR1D, CENPB, PRSS23, SOX12, USP18, GRIN2D, SLC16A8, SLC39A13, FOXO1B, SH3GL1, KRT8P14, KLHL35, TBC1D2, LAMB1, BTF3P10, ARF4, RAC3, POLR3G, HSPA8P6, ROBO4, DUSP4, RPSAP52, EVA1B,
ARHGAP22, FJX1, AL135787.1, HRH1, NTSR1, ARHGAP23, WIZ, NCLN, NCR3LG1, MGAT4B, MAST2, CD59, FBN2, PDGFB, UNC93B2, SH3RF3, ITGA3, PCDHGA12, PPME1, BCL2L2-PABPN1, FRMD6, MTND4P6, CCDC92B, CDC42BPB, LOXL2,
SCAF1, ITGA5, RP11-546B8.3, ARL9, PLOD1, PFKP, IFNL4, IKBIP, TGM2, NACAP6, SLC9A1, HES2, NRSN2, CTB-60B18.10, APLP2, RP11-275I14.2, PIP5K1C, BOK, FZD2, CKAP4, SPATS2L, EIF4EBP1, TNFRSF12A, MLLT1, SUSD5,
MEX3D, RP11-603B24.2, SDF4, PROCR, IFI6, RPS3AP40, ERCC2, LINC02693, KCTD8, SEMA3F, ARSI, SIGMAR1, C1orf53, KRT18P11, PODXL, C1orf122, TRIP6, KRT18P28, NETO2, CMPK2, BMP1, NR0B1, TRNP1, COLGALT1, MINPP1,
ERLIN1, DAGLA, SYDE1, GPR176, GPAA1P1, CCIN, AC006483.5, SMG5, FAM53A, PLIN3, RP11-566K11.2, FN1, FBLIM1, IRAK1, TTC29, LMNB2, PPIAP9, NRGN, CCDC85B, ZNF185, GAPDHP67, B3GALT6, SLC35E4, LCE2A, BSNDP3
